Gene list: Treacher Collins syndrome
Species: Homo sapiens
Database: Enrichr library Rare Diseases AutoRIF ARCHS4 Predictions
Set type: genes associated with a disease
Resource: https://amp.pharm.mssm.edu/geneshot/

Genes (200):
PABPC4 EEF2 SERPINH1 INPPL1 UPF1 AKT1S1 SNRNP200 GATAD2A DAB2IP MFN2 RAD23B CHERP PRKDC SLC39A14 SENP3 ARF3 KDM5C SEC61A1 HNRNPL ANKRD52 TM9SF4 DDB1 INCENP AKT1 PTBP1
CARM1 NOP9 PTPN11 CTNNA1 IPO7 NACC1 SCRIB KPNB1 HTT SND1 EIF3C PPRC1 PRKCSH NOMO2 TRIM28 ILF3 HUWE1 PRPF19 MLEC HYOU1 PRPF8 MTSS2 ATXN7L3 NCOR2 MAP4
SLC7A1 NFE2L1 PES1 PTPN23 UBE3C BCAR1 GPR107 EIF4G1 LAMC1 INTS1 SLC12A4 SLC4A2 ACIN1 DIDO1 DDX54 FKBP4 NDST1 NEURL4 ETF1 ABL1 SCAF1 NELFB SPINDOC GLYR1 PLCG1
BLTP2 ARHGAP35 EPB41L2 PRRC2B EIF3B CLPTM1 POM121 RPTOR SKI HNRNPU KIF1C SMARCD1 TRRAP ERF CLUH GCN1 ATN1 WDR5 PIP5K1A UBTF DDX42 TMEM63B AP3D1 IPO4 LMNB2
TAF15 MOGS DHX37 RCC2 DVL3 LRRC59 SRCAP BAG6 TRAF7 SMG5 AARS1 TNPO2 ZDHHC5 HIRA SUPT6H U2AF2 USP5 CENPB GBF1 LMNB1 FBXL19 RRBP1 ADIPOR2 SETD1A ATP2A2
CDC42BPB SBF1 RNF40 ACTN4 CDK16 PPP5C ZC3H7B UBAP2L HCFC1 SEC16A PRRC2A CNOT12 ARHGEF11 DAG1 KIFC1 GANAB IPO5 UBFD1 CAD HNRNPUL1 EIF3A MPRIP FKBP10 SLC1A5 SZRD1
NOMO1 RANGAP1 CHD4 MINK1 CCAR2 NOP14 WWC2 AHCY LONP1 FAM168B YBX1 UBR4 PSMD3 SLC39A7 SREBF2 POLR2A SSRP1 KHSRP XPOT LZTS2 ATXN2L TAOK2 VCP MAZ MTOR
UBA1 HNRNPAB PHRF1 NUP205 NUP153 GTF3C1 TBC1D9B SERBP1 CNOT1 GNB1 PTPA ICMT MYBBP1A SMPD4 CNOT3 PKM LARP1 FUBP3 VARS1 ATRN PTK7 HDGF HDLBP CLTC STRN4
